Organism: Homo sapiens
Source: Harmonizome dataset GeneRIF Biological Term Annotations
Set type: biological term
Association: gene-biological term associations from literature-supported statements describing functions of genes
Measurement: association by literature curation

Genes (32):
PLK1, SKA1, APC, MAD2L1BP, CENPC, CDH5, AURKB, AURKC, SPAG5, MAD1L1, KIF2B, SKA3, PRKAA1, BUB3, CENPE, MAD2L1, OXT, BUB1, HIF1A, SUMO2, MYL2, CLASP1, BOD1, SUMO1, SKA2,
CLIP1, CHEK1, MISP, TTK, CENPF, CDK1, CENPI

Gene list: attachments
